Relations of Homo sapiens CDH9 in MSigDB transcription factor motif sets, through Pathway Commons

CDH9 has its expression controlled by CUX1; FOXJ2; GATA1; LEF1; MECOM; ONECUT1; PCBP1; SRY; VSX1.